Organism: Homo sapiens
Source: LncTarD

Positively regulated targets (1):
- HOTAIR (HOX transcript antisense RNA): Lung cancer, cell invasion(+);cell proliferation(+); PMID 29080835

Regulator (lncRNA or gene): CAV1 (caveolin 1)
